Organism: Homo sapiens
Source: miEAA, GO Annotations indirect mature

microRNAs (30):
- hsa-miR-124-3p
- hsa-miR-132-3p
- hsa-miR-143-3p
- hsa-miR-149-5p
- hsa-miR-1539
- hsa-miR-181b-5p
- hsa-miR-183-3p
- hsa-miR-192-5p
- hsa-miR-215-5p
- hsa-miR-302c-3p
- hsa-miR-30a-5p
- hsa-miR-32-5p
- hsa-miR-375-3p
- hsa-miR-412-3p
- hsa-miR-4452
- hsa-miR-4473
- hsa-miR-449b-3p
- hsa-miR-4536-5p
- hsa-miR-4640-5p
- hsa-miR-4726-5p
- hsa-miR-512-3p
- hsa-miR-520f-3p
- hsa-miR-636
- hsa-miR-6762-5p
- hsa-miR-6801-3p
- hsa-miR-6810-3p
- hsa-miR-6845-5p
- hsa-miR-7-5p
- hsa-miR-744-5p
- hsa-miR-92a-3p

microRNA set: phosphatidylserine transfer activity (GO:0140343)
